GO term: positive regulation of exit from mitosis
Species: Rattus norvegicus
Database: Gene Ontology annotations
Description: Any process that activates or increases the rate of progression from anaphase/telophase (high mitotic CDK activity) to G1 (low mitotic CDK activity).
Identifier: GO:0031536
Synonyms: up regulation of exit from mitosis; up-regulation of exit from mitosis; upregulation of exit from mitosis
Parent terms: is a regulation of exit from mitosis; is a positive regulation of mitotic cell cycle phase transition
Regulates: positively regulates exit from mitosis
Aspect: biological process
Evidence codes: IDA direct assay; IEA electronic annotation; ISO sequence orthology; ISS sequence or structural similarity

Genes annotated directly (3):
- Birc5 (baculoviral IAP repeat-containing 5): involved in, ISS; ISO
- Tgfb1 (transforming growth factor, beta 1): involved in, IDA PMID:16177030
- Ube2c (ubiquitin-conjugating enzyme E2C): involved in, IEA; ISO

Genes annotated directly: acts upstream of or within, ISO (4):
Mir124-1 Mir124-2 Mir124-3 Neurog1
